Organism: Homo sapiens
Source: miEAA, miRPathDB GO Biological process mature

microRNAs (2):
- hsa-miR-206
- hsa-miR-365a-3p

microRNA set: neural crest formation
